GO term: aldose 1-epimerase activity
Species: Drosophila melanogaster
Database: Gene Ontology annotations
Description: Catalysis of the reaction: alpha-D-glucose = beta-D-glucose. Also acts on L-arabinose, D-xylose, D-galactose, maltose and lactose.
Identifier: GO:0004034
Parent terms: is a racemase and epimerase activity, acting on carbohydrates and derivatives
Aspect: molecular function
Evidence codes: IBA biological aspect of ancestor; IEA electronic annotation; ISS sequence or structural similarity

Genes annotated directly (4):
- CG10467 (uncharacterized protein): enables, IEA; ISS; IBA
- CG32444 (uncharacterized protein): enables, IEA; ISS; IBA
- CG32445 (uncharacterized protein): enables, IEA
- CG9008 (uncharacterized protein): enables, IEA
